Gene list: SNU1077
Species: Homo sapiens
Database: Harmonizome dataset DepMap CRISPR Gene Dependency
Description: cell line derived from endometrium (Cancer Cell Line Encyclopedia)
Link: https://depmap.org/portal/cell_line/ACH-000302
Set type: cell line
Association: gene-cell line associations by sensitivity of cell line to gene knockdown
Measurement: relative cell proliferation

Genes (352):
PITX2, PTS, ITGB3, MKNK1, GPATCH2L, TMEM238, TRIM71, PFKP, TWIST1, RABGAP1, MYRF, TMEM70, OR51A2, COL2A1, CELF1, NAGS, ATP8A2, GSTT2B, OR10J1, ADGRL2, OLIG2, MOB2, OR8G5, UBE2E1, GLIS3,
FAM135A, VTA1, BTBD3, CCNE1, SHISA7, HSPA4, AP3B1, CLEC4G, ZNF148, CLPP, SLC18A1, MARCHF7, ACADM, TBC1D24, PAX8, CALR3, CEACAM16, PARD3, INO80C, SREK1IP1, ADGRB3, KISS1, SLC49A4, TMCO6, GPD2,
OR4C3, WDR44, SGSM3, SLC31A2, ZSWIM3, CRHR1, SLC25A33, PRKCI, SLC30A6, B3GAT2, APEX1, GP6, CFAP157, MAP7D3, PARD6B, IGIP, ZNF280B, SPIN4, STAU2, TSNAX, PNPLA6, PHIP, SSC5D, CSTF2, TMEM186,
MYO1E, PMS1, DNAJC30, SEZ6L, PARP12, AMMECR1L, KRT12, CDH2, IRX2, TKFC, OCLN, POLE4, PPIP5K2, NIPA2, NCOA6, PPM1N, OR5H15, F2R, VAV3, GZF1, ZNF579, RBM12B, ACTC1, DEFB136, CDC42EP5,
TMEM50B, TAF3, PSMF1, CALHM3, ZNF511, DUSP14, TEKT2, SLC39A9, CSNK1G2, NLRP9, BRWD1, KRT38, SLC35E1, SPTA1, CRTAM, PRKCD, MT1M, SGSH, ARHGEF18, DOK7, NDUFAF2, GPATCH3, KRTAP3-3, HNF1B, TM2D2,
C22orf39, ZCCHC10, ACTR3C, MYO6, POU2F1, ATL3, ZNF784, MAP2K7, SLC44A2, FRY, CNP, SPOCK2, ARHGAP27, TENT4B, HFM1, HLA-DQB2, CBX6, SUSD3, ZNF283, ZDHHC1, SIRT5, NMNAT3, FOXD4L5, HOXC13, VGLL4,
TIGD2, LRRC8D, AGTR1, HK2, PATZ1, TPBG, CYTH4, KRT20, SAPCD1, OR10A3, MAGEB18, TMED1, FRS2, CLDN11, HNF4G, DEFB135, CTNNA1, HNRNPD, BECN1, CISD3, OR6C74, CYTH2, ZNF506, PARP2, RRP8,
SEMA4C, NCAN, DNAJB14, TBX15, PTPN4, SLC25A27, ULK2, KLHL32, OR52N4, CYB5R4, SLC44A3, TPRN, SYNRG, BCL9, OR4K5, ARHGEF15, TXNDC8, PHACTR4, BHLHE23, NUDT10, CCL3, P2RY2, L3MBTL1, NSRP1, C17orf78,
PURB, HDHD3, UBE3D, SLITRK2, BMP8B, PTH2, PPP6R3, JRKL, IL1RN, OR11L1, CA14, SYNGR4, CFC1, RBM6, TRIP13, POLE3, ADAMTS9, TBC1D31, GLYR1, S100A16, FAM24B, THAP2, REG1A, CUL4A, KMT5C,
SNX21, XKR9, JKAMP, VWA7, TNRC18, E2F5, CYP7A1, KLK5, NAF1, PCARE, MMP21, LCA5, KCNH4, S100Z, TET3, ASPM, CLUH, CELA3B, HSD3B1, POSTN, CNIH4, AP3M1, KRTAP4-9, GNA11, GABRB2,
GBP4, P2RY11, SURF4, SERPINB6, LRRFIP1, SUCLG1, REG1B, HIKESHI, DPY19L4, SMAGP, EMC10, ZNF616, RAP1GAP, NR1D1, NUDT6, APC, PRKCZ, OR4F6, ABCA10, TNS3, CATSPERB, KRTAP13-3, SVOPL, ZBTB22, CD1E,
PDS5B, MLH1, CSK, CDKN2D, ZNF572, STAT5A, EPHB4, RBM33, MTIF2, ZPLD1, OTUD7A, SIRT7, SMC1B, IFI6, RMND1, CEP85, AMIGO3, PHF8, HABP4, B4GALT5, MARF1, TMEM81, CALHM1, XPNPEP3, MAEA,
MAPRE3, GNAO1, GJB3, ZNF804B, RNF151, CIMAP3, CLPX, GNB1, ELF2, DDA1, GNAI3, LRRC36, DNM3, SDC2, CPT2, BCL10, SETD7, PAIP1, MEF2D, OSGIN2, ZFP1, OBI1, KRTAP9-6, ANKS3, HTT,
VSX1, HIC2, IL2, DEPDC1B, CD33, TMEM165, EFCAB13, RD3, INPPL1, C12orf75, KIF2C, MC4R, SPRR4, SMAD7, OR52L1, PIK3R2, CD300LG, MOSMO, TNRC6B, CFAP97D1, DEFB129, NUP188, DNAJC27, PDS5A, LMBRD1,
BLTP2, CSPP1
